Organism: Homo sapiens
Source: miEAA, GO Annotations indirect mature

microRNAs (31):
- hsa-let-7d-5p
- hsa-miR-101-3p
- hsa-miR-125a-5p
- hsa-miR-138-1-3p
- hsa-miR-138-5p
- hsa-miR-141-3p
- hsa-miR-144-3p
- hsa-miR-153-3p
- hsa-miR-153-5p
- hsa-miR-154-5p
- hsa-miR-16-5p
- hsa-miR-181a-5p
- hsa-miR-200a-3p
- hsa-miR-200b-3p
- hsa-miR-200c-3p
- hsa-miR-203a-3p
- hsa-miR-205-5p
- hsa-miR-21-5p
- hsa-miR-215-5p
- hsa-miR-221-3p
- hsa-miR-222-3p
- hsa-miR-30c-5p
- hsa-miR-30e-5p
- hsa-miR-320a-3p
- hsa-miR-335-5p
- hsa-miR-338-3p
- hsa-miR-34a-5p
- hsa-miR-429
- hsa-miR-4782-3p
- hsa-miR-590-3p
- hsa-miR-708-5p

microRNA set: developmental pigmentation (GO:0048066)
